# translation initiation factor activity (GO:0003743)

Organism: Caenorhabditis elegans
Source: WormEnrichr library GO Molecular Function GeneRIF Predicted zscore
Set type: genes predicted for the term from their co-expression with genes already linked to it

Genes (200):
adal-1 aos-1 app-1 apx-1 asb-1 asps-1 atx-3 B0261.7 B0432.8 bath-15 C17G10.1 C17H12.2 C27D9.1 C50B6.3 C50E3.5 cbd-1 cct-1 cct-4 cct-6 cdc-25.1 cdc-48.1 cdc-7 cept-2 cey-2 cey-3
cgh-1 chin-1 cpb-3 cpg-1 cpg-2 cpg-3 cpn-1 cyb-2.1 cyb-2.2 cye-1 cyn-7 cyp-31A2 cyp-31A3 cyp-31A5 czw-1 daf-41 dagl-2 deps-1 dgtr-1 dhhc-3 dhhc-6 dhs-1 dro-1 drp-1 edc-3
egg-1 egg-2 egg-3 eif-2A elli-1 erfa-3 erl-1 exo-3 exos-4.2 F18A1.7 F33E11.3 F41G3.6 F45F2.10 F52B5.2 F54E12.2 F55H2.7 F56C9.6 gfat-2 gla-3 gld-1 gld-3 gld-4 gldi-2 gldi-5 gln-5
gpd-1 gtbp-1 gyg-2 H04D03.2 haps-1 har-2 hat-1 him-3 hop-1 hpo-40 hrde-1 hrg-14 hrpk-1 ife-3 ifet-1 ima-1 ima-2 inpp-4B K04C1.5 K09E3.7 K11H3.4 K12D12.5 kars-1 kca-1 klc-1
lotr-1 marc-3 meg-1 meg-2 memi-1 memi-2 memi-3 mex-1 mex-5 mex-6 mip-1 mip-2 mlst-8 mogs-1 mre-11 msh-2 mut-14 nefr-1 nemp-1 npp-14 npp-9 ntl-2.2 oma-2 oops-1 pas-2
pas-7 pbs-3 perm-1 pgap-1 pgl-2 pipp-4P plk-3 pold-1 pos-1 ppm-1.A prmt-1 puf-11 puf-3 puf-5 pup-2 R04D3.3 R07G3.7 R10H10.7 ran-3 rme-2 rnp-8 rpl-11.1 rpn-1 rpn-11 rpn-5
rpn-8 rpn-9 rpt-1 rpt-2 samp-1 scav-2 skr-17 slfl-5 snpc-1.2 spn-4 sqv-1 sqv-5 sun-1 T01C3.3 T07C4.3 T09B4.2 T09F3.2 T12G3.6 T19B4.5 T21B10.3 T22D1.5 T24D1.3 tag-307 tbcd-1 tcc-1
trcs-1 uba-1 ubxn-6 ufd-3 usip-1 usp-4 usp28 vps-26 W06B4.1 wago-1 wdr-4 wdr-5.3 wee-1.3 xnd-1 Y102A5C.5 Y43E12A.3 Y53C12A.11 Y56A3A.16 Y65A5A.2 Y75B12B.1 zif-1 zipt-7.1 ztf-20 zwl-1 zyg-11
